# serum response element binding

Organism: Bos taurus
Source: Gene Ontology annotations
Aspect: molecular function
Evidence codes: IBA biological aspect of ancestor; IEA electronic annotation

Binding to a serum response element (SRE), a short sequence with dyad symmetry found in the promoters of some of the cellular immediate-early genes, regulated by serum.

Genes annotated directly (1):
- SRF (serum response factor): enables, IBA; IEA

Identifier: GO:0010736
Parent terms: is a RNA polymerase II cis-regulatory region sequence-specific DNA binding
